Organism: Homo sapiens
Source: Alliance of Genome Resources disease annotations
Evidence codes: IAGP association of genotype and phenotype

Associated genes (1):
- IKZF1 (IKAROS family zinc finger 1): implicated, IAGP

Disease: common variable immunodeficiency 13
A common variable immunodeficiency that is characterized by recurrent bacterial infections, mainly affecting the respiratory tract, and associated with hypogammaglobulinemia and decreased numbers of B cells and that has material basis in heterozygous mutation in the IKZF1 gene on chromosome 7p12.
Identifier: DOID:0081155
Synonyms: CVID13; IKZF1-RELATED CONDITION; IKZF1-RELATED DISORDERS; PANCYTOPENIA DUE TO IKZF1 MUTATIONS
Parent terms: is a autosomal dominant disease; is a common variable immunodeficiency
